NOVA1
Homo sapiens, miEAA, miRTarBase mature

microRNAs (5):
hsa-miR-146b-5p, hsa-miR-155-5p, hsa-miR-335-5p, hsa-miR-338-3p, hsa-miR-339-5p
